microRNA set: Chromosome 3
Species: Sus scrofa
Database: miEAA, miRBase Chromosomes mature

microRNAs (22):
ssc-let-7f-3p, ssc-miR-9796-3p, ssc-miR-216, ssc-let-7d-5p, ssc-miR-7135-5p, ssc-miR-9817-5p, ssc-miR-9789-3p, ssc-miR-339-3p, ssc-miR-324, ssc-miR-339-5p, ssc-let-7f-5p, ssc-miR-7137-5p, ssc-miR-7137-3p, ssc-miR-9785-5p, ssc-miR-365-3p, ssc-miR-9811-5p, ssc-miR-7135-3p, ssc-miR-9855-5p, ssc-miR-217, ssc-miR-1842, ssc-let-7a, ssc-let-7d-3p
